GO term: positive regulation of protein autophosphorylation
Species: Rattus norvegicus
Database: Gene Ontology annotations
Description: Any process that activates or increases the frequency, rate or extent of the phosphorylation by a protein of one or more of its own residues.
Identifier: GO:0031954
Synonyms: positive regulation of protein amino acid autophosphorylation; up regulation of protein amino acid autophosphorylation; up-regulation of protein amino acid autophosphorylation; upregulation of protein amino acid autophosphorylation
Parent terms: is a positive regulation of protein phosphorylation; is a regulation of protein autophosphorylation
Regulates: positively regulates protein autophosphorylation
Aspect: biological process
Evidence codes: IDA direct assay

Genes annotated directly (1):
- Ngf (nerve growth factor): acts upstream of or within, IDA PMID:19029245
